# PMC10330983-ab-22-0432-Supplementary-Table-9.pdf-85-SMAD1 SMAD1

Organism: Homo sapiens
Source: Enrichr library Rummagene transcription factors
Set type: gene sets mined from supplementary tables of open-access papers
Resource: https://rummagene.com/

Genes (13):
SLC35F2, SLC38A2, SLC45A3, SLC38A9, SLC44A1, SLC4A7, SLIT2, SLITRK6, SLC24A3, SLC4A10, SLC19A1, SLTM, SLC44A2

Study: PMC10330983
